pyrimidine deoxyribonucleosides salvage
Homo sapiens, HumanCyc, ConsensusPathDB

Genes (5):
DCK TYMS TK1 TK2 CDA
